# ZNF250 (zinc finger protein 250)

Organism: Homo sapiens
Source: TransmiR v3, ChIP-seq

Level 1: binding at a predicted promoter (2):
hsa-mir-6846, hsa-mir-12136

Level 2: binding at a promoter supported by high-throughput data (1):
hsa-mir-612
